Organism: Rattus norvegicus
Source: Gene Ontology annotations
Aspect: biological process
Evidence codes: IBA biological aspect of ancestor; IEA electronic annotation; ISO sequence orthology; ISS sequence or structural similarity

Genes annotated directly (12):
- Etaa1 (ETAA1 activator of ATR kinase): involved in, ISO
- Nabp2 (nucleic acid binding protein 2): involved in, ISS; IBA; ISO
- Pabir1 (PP2A Aalpha (PPP2R1A) and B55A (PPP2R2A) interacting phosphatase regulator 1): involved in, ISS; ISO
- Chek1 (checkpoint kinase 1): involved in, ISS; ISO
- Inip (INTS3 and NABP interacting protein): involved in, ISO
- Atr (ATR checkpoint kinase): involved in, IEA; ISO
- Chfr (checkpoint with forkhead and ring finger domains): involved in, IBA; IEA; ISO
- LOC134486336 (ewing's tumor-associated antigen 1 homolog): involved in, ISO
- Cdk5rap3 (CDK5 regulatory subunit associated protein 3): involved in, ISS; ISO
- Brca1 (BRCA1, DNA repair associated): acts upstream of or within, ISO | involved in, IBA
- Nabp1 (nucleic acid binding protein 1): involved in, ISS; IBA; ISO
- Ints3 (integrator complex subunit 3): involved in, IEA; ISO

Further genes annotated to more specific terms (42):
Abraxas1, Atm, Babam1, Babam2, Blm, Brcc3, Brcc3dc, Brsk1, Brsk2, C1h10orf90, Ccng1, Cdc14b, Cdk1, Cdkn1a, Clspn, Creb3l1, Donson, Dtl, Foxn3, Foxo4, Fzr1, Hus1, Ier3, Mbd4, Mbtps1,
Mbtps2, Mre11, Mrnip, Nae1, Nbn, Nop53, Plk1, Rad17, Rint1, Syf2, Taok1, Taok2, Taok3, Ticrr, Trim39, Uimc1, Zfp830

GO term: mitotic G2/M transition checkpoint
A cell cycle checkpoint that detects and negatively regulates progression from G2 to M phase as part of a mitotic cell cycle.
Identifier: GO:0044818
Parent terms: is a mitotic cell cycle checkpoint signaling; is a negative regulation of G2/M transition of mitotic cell cycle
Child terms with annotated genes: mitotic G2 DNA damage checkpoint signaling (40); mitotic DNA replication checkpoint signaling (7)
